# synthase

Organism: Homo sapiens
Source: Harmonizome dataset GeneRIF Biological Term Annotations
Set type: biological term
Association: gene-biological term associations from literature-supported statements describing functions of genes
Measurement: association by literature curation

Genes (474):
A4GALT ABCB1 ABCC1 ABCG1 ACE ACE2 ADD1 ADIPOQ ADRA2A ADRB2 ADRB3 ADRM1 AGER AGK AGPS AGT AGTR1 AICDA AIMP1 AK1 AKAP11 AKR1A1 AKR1B1 AKR1C1 AKR1C3
AKT1 AKT2 AKT3 ALAD ALAS1 ALAS2 ALDH18A1 ALOX12 ALOX12B ALOX5 ANXA5 APC APOA1 APP AR AREG ARF1 ARF6 ARG1 ARHGAP31 ARHGEF7 ARRB2 ATF6 ATIC ATP5F1A
ATP5F1B ATP5F1E ATP5IF1 ATP5ME ATP5MK ATP5PF ATP5PO ATP7B AXIN1 B3GALT4 B3GNT6 B4GALNT1 B4GALNT2 BAK1 BCL2 BDKRB2 BDNF BMP4 BMP7 BMPR2 BRCA1 BTC BTRC C1GALT1 C1GALT1C1
CALCA CALM1 CAMK1 CAPN1 CARNS1 CASP3 CASP8 CAV1 CBR1 CBS CCKBR CCL5 CCL8 CCND1 CD40 CD40LG CD44 CDC25A CDH2 CDK5RAP3 CDKN1A CDKN1B CDKN2A CDS1 CDS2
CERS5 CERS6 CFLAR CGAS CHAT CHPF2 CLN9 COASY COP1 CPD CREB1 CREBBP CRH CRHR1 CRLS1 CRP CS CSF2 CSNK1D CTNNB1 CUL4A CXCR4 CYP11B1 CYP11B2 CYP1B1
CYP21A2 CYP2E1 CYP4A11 CYP51A1 DCN DDAH1 DDB1 DDIT4 DHFR DHPS DMD DNAJA3 DOCK4 DOHH DPYD DRD1 DRD2 DRD3 DUT DYNLL1 E2F1 EDN1 EEF1A1 EGF EGFR
EGLN1 EIF2AK2 EIF2AK3 EIF5A EIF5A2 ELK1 ELOVL1 EML4 ENHO ENOSF1 ERBB2 ERCC1 EREG ESR1 ESR2 ETS1 F2R F2RL1 F3 FAR1 FAR2 FAS FASLG FASN FBXW7
FDFT1 FDPS FGB FGF2 FGF21 FGF23 FLT1 FOXA2 FOXO1 FOXO3 FOXO4 FPGS FRAT2 G6PD GAB1 GAL GBGT1 GCH1 GDF15 GFPT1 GFUS GGPS1 GLI3 GLUL GNAQ
GNRH2 GPER1 GPHN GRINA GSK3A GSK3B GSS GSTA4 GYG1 GYS1 HAPLN1 HAS1 HAS2 HAS3 HBEGF HCCS HDAC1 HDAC2 HDAC3 HFE HIF1A HK2 HLA-DRB1 HMBS HMOX1
HPGDS HRG HSD3B2 HSP90AA1 HSPA8 IDO1 IFNG IGF1 IGF1R IL10 IL12B IL1A IL1B IL1RN IL24 IL6 ILK INS IRS1 IRS2 ISYNA1 ITGA2 ITGB1 ITGB3 JUN
KARS1 KAT2B KAT5 KCNB1 KDR KLF4 LAMTOR5 LGR4 LIPC LONP1 LPL LTC4S MAFD2 MAP2K1 MAPK1 MAPK14 MAPK3 MAPK8 MAPT MAX MC2R MCL1 MFGE8 MIB1 MIR146A
MIR149 MIR192 MIR214 MIR215 MIR23A MIRLET7G MITF MKI67 MLF2 MLH1 MMAB MMACHC MMP12 MMP14 MMP19 MMP2 MMP7 MMP9 MOCS3 MORF4L2 MPO MT-ATP6 MT-ATP8 MTHFD1L MTHFR
MTOR MTR MTRR MYC MYCN NAGS NAMPT NANS NDEL1 NDOR1 NDRG1 NFATC1 NFE2L2 NFKB1 NFYA NHLRC1 NOS1 NOS1AP NOS2 NOS3 NOSIP NOSTRIN NR1H4 NR2F2 NR5A1
NUS1 OGT OLR1 OXSM P2RX4 PAPSS1 PAPSS2 PARP1 PCGF6 PCYT1A PDE4B PDE5A PDIA6 PDPK1 PDZK1 PFN1 PGM2L1 PGR PHB1 PIK3CA PIK3R1 PIN1 PLA2G2A PLAT PNPO
PPARD PPARG PPM1F PPP1R2 PPP1R3A PPP2CA PRKAB1 PRKACA PRKCA PRKCD PROC PSEN1 PTDSS1 PTEN PTGDR PTGDR2 PTGDS PTGER2 PTGER3 PTGES PTGES2 PTGES3 PTGIS PTGS1 PTGS2
PTP4A3 PTPN11 PUS1 RAC1 RBX1 RELN REN RORA RPL39 RRM1 RRM2 RSAD2 S100A1 SCARB1 SDHAF2 SERPINA4 SERPINC1 SERPINF1 SGMS1 SGMS2 SH2B1 SH3GL2 SHMT1 SIRT3 SKP2
SLC19A1 SLC22A5 SLC2A1 SLC2A4 SLC6A4 SLC7A1 SLC7A2 SMAD3 SMPD3 SMS SMURF2 SNAI1 SNCA SOD1 SOX9 SP1 SP3 SPHK1 SPP1 SRC SREBF1 SREBF2 SRM ST3GAL2 ST3GAL5
ST6GALNAC1 ST8SIA1 STAT3 STING1 STMN3 TACR1 TBP TBXAS1 TGFA TGFB1 THBS2 TIMP1 TK1 TLR2 TLR4 TMEM70 TMSB4X TNF TNFAIP6 TNFSF11 TP53 TREX1 TRIM29 TRPM7 TRPM8
TXN TYMP TYMS UGCG UGT8 ULK1 UMPS UROD UROS USF1 USP2 UTS2R UXS1 VAC14 VEGFA VWF WNT3 XDH XRCC1 YBX1 YES1 YY1 ZBTB7A ZCCHC8
